# tRNA thio-modification (GO:0034227)

Organism: Mus musculus
Source: miEAA, GO Annotations indirect mature

microRNAs (2):
mmu-miR-1938, mmu-miR-1953
